regulation of feeding behavior
Homo sapiens, Gene Ontology annotations

Any process that modulates the rate, frequency or extent of the behavior associated with the intake of food.

Identifier: GO:0060259
Synonyms: regulation of feeding behaviour
Parent terms: is a regulation of behavior
Regulates: regulates feeding behavior
Child terms with annotated genes: regulation of eating behavior (15); negative regulation of feeding behavior (10); positive regulation of feeding behavior (12)
Aspect: biological process
Evidence codes: IBA biological aspect of ancestor; IC inferred by curator; IDA direct assay; IEA electronic annotation; IGI genetic interaction; IMP mutant phenotype; ISS sequence or structural similarity

Genes annotated directly (8):
- QRFP (pyroglutamylated RFamide peptide): involved in, ISS; IBA; IEA
- PCSK1N (proprotein convertase subtilisin/kexin type 1 inhibitor): involved in, ISS
- AGRP (agouti related neuropeptide): involved in, IMP PMID:9311920
- STAT3 (signal transducer and activator of transcription 3): involved in, ISS
- MC3R (melanocortin 3 receptor): involved in, IMP PMID:18231126; IEA
- EIF2AK4 (eukaryotic translation initiation factor 2 alpha kinase 4): involved in, ISS
- POMC (proopiomelanocortin): involved in, IDA PMID:18231126; IC PMID:8463333
- MC4R (melanocortin 4 receptor): involved in, IBA

Genes annotated directly: involved in, IEA (6):
TACR3, MC1R, FAM237B, FAM237A, NMU, GHSR

Genes annotated directly: involved in, ISS; IEA (4):
- GPR171 (G protein-coupled receptor 171)
- LEPR (leptin receptor)
- MCHR1 (melanin concentrating hormone receptor 1)
- PMCH (pro-melanin concentrating hormone)

Shown not to apply (1):
- GNB3 (G protein subunit beta 3): involved in, IGI with UniProtKB:Q61011 PMID:29206867

Further genes annotated to more specific terms (19):
OPRK1 RETN GHRL SGIP1 NAPEPLD SLC24A4 NPY2R UCN OPN3 PYY INSL5 NPY1R GNAI1 NPSR1 INS NR4A3 NPY CFAP20 CARTPT
